microRNA set: chr4 120769534 120772697
Species: Mus musculus
Database: miEAA, miRBase Cluster precursor

microRNAs (3):
- mmu-mir-30e
- mmu-mir-30f
- mmu-mir-30c-1
